Organism: Homo sapiens
Source: CellMarker 2.0
Tissue: Allocortex
Condition: normal

Marker genes (1):
- NRP1 (neuropilin 1): experiment (PMID 34616070)

Cell type: Brain cell, Allocortex
Papers: An atlas of cortical arealization identifies dynamic molecular signatures. Nature 2021 (PMID 34616070)
